Compound: Bromfenac
Species: Homo sapiens
Database: DSigDB
Evidence: text mining of abstracts

Genes named with it (1):
- RHO (rhodopsin): PMID 22815642, 19725815, 23429038, 20175270, 21709668, 24697218
